# SB 334867

Organism: Homo sapiens
Source: Probes & Drugs

Targets (16):
- MAPT (microtubule associated protein tau): biochemical pActivity 5.3
- ADORA2A (adenosine A2a receptor): biochemical pActivity 6.17
- TP53 (tumor protein p53): biochemical pActivity 4.5
- HTR2C (5-hydroxytryptamine receptor 2C): biochemical pActivity 5.92
- MAPK1 (mitogen-activated protein kinase 1): biochemical pActivity 4.4
- CYP2C19 (cytochrome P450 family 2 subfamily C member 19): biochemical pActivity 5.0
- CYP1A2 (cytochrome P450 family 1 subfamily A member 2): biochemical pActivity 6.0
- ALDH1A1 (aldehyde dehydrogenase 1 family member A1): biochemical pActivity 4.85
- HTR2B (5-hydroxytryptamine receptor 2B): biochemical pActivity 5.4
- HCRTR2 (hypocretin receptor 2): antagonist; biochemical pActivity 5.75; cellular pActivity 6.14
- MEN1 (menin 1): biochemical pActivity 4.4
- KMT2A (lysine methyltransferase 2A): biochemical pActivity 4.4
- HCRTR1 (hypocretin receptor 1): antagonist; biochemical pActivity 7.65; cellular pActivity 7.58
- CYP3A4 (cytochrome P450 family 3 subfamily A member 4): biochemical pActivity 5.0
- CYP2D6 (cytochrome P450 family 2 subfamily D member 6 (gene/pseudogene)): biochemical pActivity 5.0
- HDAC6 (histone deacetylase 6): biochemical pActivity 5.84
